Organism: Homo sapiens
Source: Gene Ontology annotations
Aspect: biological process
Evidence codes: IDA direct assay; IEA electronic annotation

Genes annotated directly (2):
- APOM (apolipoprotein M): involved in, IDA PMID:16682745; IDA PMID:22204862; IEA
- APOA4 (apolipoprotein A4): involved in, IDA PMID:16945374

Shown not to apply (1):
- PON1 (paraoxonase 1): involved in, IDA PMID:15342686

GO term: negative regulation of plasma lipoprotein oxidation
Any process that stops, prevents, or reduces the frequency, rate or extent of lipoprotein particle oxidation, occurring in the blood plasma.
Identifier: GO:0034445
Parent terms: is a regulation of plasma lipoprotein oxidation; is a negative regulation of cellular component organization; is a negative regulation of multicellular organismal process
Regulates: negatively regulates plasma lipoprotein particle oxidation
